Activation of APC/C and APC/C:Cdc20 mediated degradation of mitotic proteins
Homo sapiens, Harmonizome dataset Reactome Pathways

Link: http://www.reactome.org/PathwayBrowser/#/R-HSA-176814
Set type: pathway
Association: protein-pathway associations from curated pathways
Measurement: association by literature curation

Genes (73):
- ANAPC1 (anaphase promoting complex subunit 1)
- ANAPC10 (anaphase promoting complex subunit 10)
- ANAPC11 (anaphase promoting complex subunit 11)
- ANAPC2 (anaphase promoting complex subunit 2)
- ANAPC4 (anaphase promoting complex subunit 4)
- ANAPC5 (anaphase promoting complex subunit 5)
- ANAPC7 (anaphase promoting complex subunit 7)
- BUB1B (BUB1 mitotic checkpoint serine/threonine kinase B)
- BUB3 (BUB3 mitotic checkpoint protein)
- CCNA1 (cyclin A1)
- CCNA2 (cyclin A2)
- CCNB1 (cyclin B1)
- CDC16 (cell division cycle 16)
- CDC20 (cell division cycle 20)
- CDC23 (cell division cycle 23)
- CDC26 (cell division cycle 26)
- CDC27 (cell division cycle 27)
- CDK1 (cyclin dependent kinase 1)
- MAD2L1 (mitotic arrest deficient 2 like 1)
- NEK2 (NIMA related kinase 2)
- PLK1 (polo like kinase 1)
- PSMA1 (proteasome 20S subunit alpha 1)
- PSMA2 (proteasome 20S subunit alpha 2)
- PSMA3 (proteasome 20S subunit alpha 3)
- PSMA4 (proteasome 20S subunit alpha 4)
- PSMA5 (proteasome 20S subunit alpha 5)
- PSMA6 (proteasome 20S subunit alpha 6)
- PSMA7 (proteasome 20S subunit alpha 7)
- PSMA8 (proteasome 20S subunit alpha 8)
- PSMB1 (proteasome 20S subunit beta 1)
- PSMB10 (proteasome 20S subunit beta 10)
- PSMB11 (proteasome subunit beta 11)
- PSMB2 (proteasome 20S subunit beta 2)
- PSMB3 (proteasome 20S subunit beta 3)
- PSMB4 (proteasome 20S subunit beta 4)
- PSMB5 (proteasome 20S subunit beta 5)
- PSMB6 (proteasome 20S subunit beta 6)
- PSMB7 (proteasome 20S subunit beta 7)
- PSMB8 (proteasome 20S subunit beta 8)
- PSMB9 (proteasome 20S subunit beta 9)
- PSMC1 (proteasome 26S subunit, ATPase 1)
- PSMC2 (proteasome 26S subunit, ATPase 2)
- PSMC3 (proteasome 26S subunit, ATPase 3)
- PSMC4 (proteasome 26S subunit, ATPase 4)
- PSMC5 (proteasome 26S subunit, ATPase 5)
- PSMC6 (proteasome 26S subunit, ATPase 6)
- PSMD1 (proteasome 26S subunit, non-ATPase 1)
- PSMD10 (proteasome 26S subunit, non-ATPase 10)
- PSMD11 (proteasome 26S subunit, non-ATPase 11)
- PSMD12 (proteasome 26S subunit, non-ATPase 12)
- PSMD13 (proteasome 26S subunit, non-ATPase 13)
- PSMD14 (proteasome 26S subunit, non-ATPase 14)
- PSMD2 (proteasome 26S subunit ubiquitin receptor, non-ATPase 2)
- PSMD3 (proteasome 26S subunit, non-ATPase 3)
- PSMD4 (proteasome 26S subunit ubiquitin receptor, non-ATPase 4)
- PSMD5 (proteasome 26S subunit, non-ATPase 5)
- PSMD6 (proteasome 26S subunit, non-ATPase 6)
- PSMD7 (proteasome 26S subunit, non-ATPase 7)
- PSMD8 (proteasome 26S subunit, non-ATPase 8)
- PSMD9 (proteasome 26S subunit, non-ATPase 9)
- PSME1 (proteasome activator subunit 1)
- PSME2 (proteasome activator subunit 2)
- PSME3 (proteasome activator subunit 3)
- PSME4 (proteasome activator subunit 4)
- PSMF1 (proteasome inhibitor subunit 1)
- PTTG1 (PTTG1 regulator of sister chromatid separation, securin)
- RPS27A (ribosomal protein S27a)
- UBA52 (ubiquitin A-52 residue ribosomal protein fusion product 1)
- UBB (ubiquitin B)
- UBC (ubiquitin C)
- UBE2C (ubiquitin conjugating enzyme E2 C)
- UBE2D1 (ubiquitin conjugating enzyme E2 D1)
- UBE2E1 (ubiquitin conjugating enzyme E2 E1)
